DTL (Homo sapiens): relations recorded in curated interaction databases

DTL interacts with ACE2 (BioGRID) [PMID 37499664]; ATR (BioGRID) [PMID 23029527]; AURKB (BioGRID) [PMID 18542055]; BUB3 (BioGRID) [PMID 31911655]; CAMK2A (BioGRID) [PMID 33961781]; CAMK2D (IntAct/BioGRID) [PMID 28514442]; CARNMT1 (IntAct/BioGRID) [PMID 26186194, 28514442, 33961781]; CCNA2 (BioGRID) [PMID 29424068]; CCNF (BioGRID) [PMID 33729478]; CCT2 (BioGRID) [PMID 33961781]; CCT3 (IntAct/BioGRID) [PMID 28514442, 33961781]; CCT5 (BioGRID) [PMID 33961781]; CCT6B (BioGRID) [PMID 33961781]; CCT7 (IntAct/BioGRID) [PMID 28514442, 33961781]; CDK1 (BioGRID) [PMID 29424068]; CDK2 (BioGRID) [PMID 29424068]; CDKN1A (BioGRID) [PMID 18703516, 18794347, 20606006, 21628527, 23213251]; CDT1 (BioGRID) [PMID 21930785, 24906324, 26272819, 30623174]; CFTR (BioGRID) [PMID 17110338]; CHEK1 (BioGRID) [PMID 23109433, 23533280]; COP1 (HPRD) [PMID 17041588]; COPS2 (BioGRID) [PMID 16861906]; COPS3 (BioGRID) [PMID 16861906, 19295130]; COPS4 (BioGRID) [PMID 16861906, 19295130, 21628527]; COPS5 (IntAct/BioGRID) [PMID 16861906, 19295130, 21145461, 23555860, 31950832].
DTL interacts with COPS6 (IntAct/BioGRID) [PMID 16861906, 19295130, 19615732, 21145461]; COPS7A (IntAct/BioGRID) [PMID 26496610]; COPS8 (IntAct/BioGRID) [PMID 28514442, 33961781]; CTSV (BioGRID) [PMID 33961781]; CUL3 (BioGRID) [PMID 35563538]; CUL4A (IntAct/BioGRID/HPRD) [PMID 16861906, 16949367, 17041588, 21145461, 21628527, 23478441 and 7 more]; CUL4B (IntAct/BioGRID/HPRD) [PMID 16861906, 16949367, 17041588, 21145461, 21628527, 23555860 and 5 more]; DCAF15 (BioGRID) [PMID 31452512]; DDA1 (BioGRID) [PMID 19295130, 31155351, 33961781]; DDB1 (IntAct/BioGRID) [PMID 16861906, 16949367, 17041588, 21628527, 23478441, 29424068 and 7 more]; DDB2 (BioGRID) [PMID 33557942]; DEF8 (IntAct/BioGRID) [PMID 28514442]; DNAJA2 (BioGRID) [PMID 33961781]; EED (HPRD) [PMID 17041588]; ERCC5 (BioGRID) [PMID 25483071]; FBH1 (BioGRID) [PMID 23677613]; FBXO11 (BioGRID) [PMID 23478441, 25154416]; FBXO38 (BioGRID) [PMID 30804394]; FLG (BioGRID) [PMID 33961781]; FLNA (BioGRID) [PMID 37689310]; GATD1 (IntAct/BioGRID) [PMID 28514442]; GLMN (IntAct/BioGRID) [PMID 28514442, 33961781]; GPS1 (BioGRID) [PMID 16861906, 33961781]; GRWD1 (IntAct) [PMID 17041588]; HAL (BioGRID) [PMID 33961781].
DTL interacts with HLTF (BioGRID) [PMID 23555860]; HNF1A (BIND) [PMID 14988562]; HNF4A (BIND) [PMID 14988562]; HSPA4 (BioGRID) [PMID 16861906]; KAT2A (BioGRID) [PMID 21987584]; KLK7 (BioGRID) [PMID 33961781]; KMT5A (BioGRID) [PMID 20932471, 20932472, 21035370]; KPRP (BioGRID) [PMID 33961781, 37689310]; LMBR1L (BioGRID) [PMID 31073040]; LORICRIN (BioGRID) [PMID 33961781]; LYN (BioGRID) [PMID 23503679]; MDM2 (BioGRID) [PMID 16861890]; MGMT (BioGRID) [PMID 29510343]; MSH2 (BioGRID) [PMID 21725088]; MSH6 (BioGRID) [PMID 21725088]; NHERF2 (BioGRID) [PMID 33961781]; NSD2 (BioGRID) [PMID 26771714]; PCNA (BioGRID) [PMID 16861906, 20129063, 21725088, 25154416, 29424068, 30301766 and 1 more]; PDCD4 (BioGRID) [PMID 31409387]; PDCL3 (BioGRID) [PMID 33961781]; PER2 (IntAct) [PMID 26431207]; PFDN1 (BioGRID) [PMID 33961781]; PFDN2 (IntAct/BioGRID) [PMID 28514442, 33961781]; PLEKHA4 (BioGRID) [PMID 31091453]; POF1B (BioGRID) [PMID 33961781].
DTL interacts with POLD4 (BioGRID) [PMID 24022480]; PREX1 (BioGRID) [PMID 37689310]; PRKN (BioGRID) [PMID 35256949, 35509820]; PTPN3 (BioGRID) [PMID 28675297]; RAD18 (BioGRID) [PMID 23555860]; RBX1 (BioGRID) [PMID 21628527, 29424068]; RNASE7 (BioGRID) [PMID 33961781]; SAMM50 (BioGRID) [PMID 32877691]; SBSN (BioGRID) [PMID 33961781]; SDE2 (BioGRID) [PMID 27906959]; SEC61B (HPRD) [PMID 16964240, 17041588]; SERPINA12 (BioGRID) [PMID 33961781]; SFN (IntAct/BioGRID) [PMID 25154416, 36931259]; SHPRH (BioGRID) [PMID 23555860, 29343848]; SLC31A1 (BioGRID) [PMID 33961781]; SNX27 (BioGRID) [PMID 34315543]; SRSF1 (BioGRID) [PMID 37689310]; TCEAL1 (IntAct/BioGRID) [PMID 26186194, 28514442, 33961781]; TCP1 (BioGRID) [PMID 37689310]; TDG (BioGRID) [PMID 24962565]; TLE2 (HPRD) [PMID 17041588]; TOB1 (BioGRID) [PMID 23066029]; TP53 (BioGRID) [PMID 16861890, 32807901]; TUBG1 (BioGRID) [PMID 17106265]; UBE2D1 (BioGRID) [PMID 20129063].
DTL interacts with UBE2E1 (BioGRID) [PMID 21628527]; UBE2E2 (BioGRID) [PMID 21628527]; UBE2E3 (BioGRID) [PMID 21628527]; UBE2I (IntAct/BioGRID) [PMID 26496610]; UBE2M (BioGRID) [PMID 28581483]; UBE2N (BioGRID) [PMID 23533280]; VHL (IntAct) [PMID 32814053]; WDR5 (IntAct/BioGRID) [PMID 17041588]; YWHAB (BioGRID) [PMID 25154416]; YWHAE (IntAct/BioGRID) [PMID 25154416, 36931259]; YWHAG (BioGRID) [PMID 25154416]; YWHAH (BioGRID) [PMID 25154416]; YWHAQ (BioGRID) [PMID 25154416]; YWHAZ (BioGRID) [PMID 25154416]; ZNRD2 (IntAct/BioGRID) [PMID 28514442, 33961781].
DTL is in a complex with COPS2 (CORUM) [PMID 16861906]; CUL4A (IntAct/CORUM) [PMID 14681455, 16861906, 19332548, 34068957]; CUL4B (IntAct/CORUM) [PMID 14681455, 16861906, 19332548, 34068957]; DDB1 (IntAct/CORUM) [PMID 14681455, 16861906, 19332548, 34068957]; GPS1 (CORUM) [PMID 16861906]; RBX1 (IntAct) [PMID 14681455, 16861906, 19332548, 34068957].